Phf2 (PHD finger protein 2)
Mus musculus, TFLink, small-scale evidence

Targets (1):
- Sox9 (SRY (sex determining region Y)-box 9): inferred by curator [TRRUST]; PMID 24276541, 29087512
